Transcription factor: ZNF705B (zinc finger protein 705B)
Species: Homo sapiens
Database: ChEA3 tissue library, liver
Content: genes co-expressed with the factor in samples of this tissue

Co-expressed genes (300):
PCMTD1P1 UQCRHP3 RP11-52B19.1 RP11-1072C15.7 RP11-412B14.2 RP11-449J3.3 RP11-220H4.2 XXBAC-BPG118E17.10 DEFB106A RP1-139D8.6 RAB9AP4 OR5BD1P TRIM60P16 GS1-466O4.2 SERBP1P2 NTAN1P3 OR4D7P OR7E18P CTD-2007F2.1 ACE3P RP1-172B20.6 OR7G3 SPRR2G XPO6P1 BUB3P1
RP11-340I6.4 NTF6G FGFR3P5 ZNF619P1 RARRES2P5 SDR9C7 OFD1P18Y RP11-56P9.5 RP3-340H11.2 SNRPEP8 NDUFA5P1 RP11-114H7.2 RP11-318I4.2 DEFB121 SEPTIN7P4 SLC25A51P2 RP11-568G20.2 RP11-93O17.1 AC008265.2 HAUS6P2 ZNRF4 FAM231A RP11-444B24.2 IGKV3D-25 RP11-302F12.2
CLIC4P3 IPPKP1 RP11-536C10.1 RFPL4AP1 SUPT20HL1 TET1P1 GOLGA2P2Y PRR13P7 NEFHP1 PSMB11 TRGVB CTB-83J4.3 RP11-641A6.8 NDUFB4P3 AC138517.5 RP11-498E11.2 OR6C7P TRBV6-7 C1DP2 TRAV39 CTC-447K7.1 SIRPD OR10J9P H3P41 CTD-2267D19.7
SUMO1P1 RPL5P13 BAK1P2 TRAV27 RP11-30P21.2 RP11-963H1.1 HNRNPLP1 RP11-471G13.2 RP11-240E2.2 YBX1P5 RP11-742D12.1 PAX1 RPS12P10 RP11-405F3.2 RP11-467L19.6 OXGR1 RP11-320J16.1 HSPE1P14 RP11-744K17.8 TBL1YP1 HIGD1AP5 RP11-638L3.4 RP3-520B18.1 PES1P2 AC093716.1
RPL23AP56 RP11-347H15.3 RPL14P5 IGLV3-13 TRAV7 CCR12P PGDP1 TBX22 TRAV8-1 TRDV3 RP11-876N24.1 RP11-216N21.2 RP1-102G20.2 ACTR3BP3 RP11-334E6.2 RPS15AP27 RP11-745I13.1 AC060834.2 SPEM2 CTD-2545M3.6 CICP7 MUPP RP4-673D20.6 RP11-46I8.4 RP11-293B20.2
NANOGP8 GNAI2P1 TRIM49C MNDA CAPSL RP11-106D4.3 RP11-795A2.3 RP11-334E6.4 VSTM1 KRT72 RPSAP73 KB-1042C11.1 FCF1P6 RP11-44F14.4 TGM6 RP11-753B7.2 RP11-368M16.10 CLUHP8 PRELID3BP1 AP1B1P1 OR7E22P RP11-56H16.1 CDC14C EDDM3CP MTCYBP13
AC005094.2 RP11-509M23.1 DEFB126 ANP32CP RP11-986G18.3 RPL32P33 MCCD1P1 RP11-74D7.1 FCN1 CTD-2509G16.1 RP11-368J22.2 RP11-191A15.2 PILRA IGFL1P2 WARS2P1 CLEC4A DYNLL1P2 SPATA31A1 CPNE9 RP3-477M7.5 POU5F1P6 CMTM2 IL17F PPP1R2P5 CEACAMP3
RPL12P8 KCNC1 RP11-275A14.1 ANAPC10P1 RP3-388M5.8 RPL9P33 AC104306.1 C1orf185 RP1-66H9.1 KRT32 NIFKP1 RP11-409O11.3 PROK2 RPS2P52 ANKRD62P1 AC011380.8 HADHAP1 AC025750.7 DMRT1 APOBEC3A RBISP1 AC069213.4 C19orf38 HNRNPA3P1 CMTM1
CH17-13I23.2 RPSAP71 CKLF-CMTM1 RANP8 MTND5P2 RP11-184C23.1 RP13-672B3.5 CD300LB LST1 RP11-488L18.1 CTB-1048E9.7 CHRFAM7A FCGR3B ANKDD1B S100Z NIFKP3 SIGLEC5 IGHV4OR15-8 AC008753.3 RP11-216P16.4 RP11-430G17.1 SIRPB1 TRAV2 RPL21P103 RP11-357G3.1
OR2R1P MED15P6 TRIM63 ARF4P4 RPL23AP39 RP11-27M5.1 TSBP1 SNRPFP4 TRAV20 CHAT CCR3 FAM204BP RPSAP49 FAM197Y4 SELL MTCO2P22 RPS20P32 EIF3LP3 RP11-85G20.1 RPL21P127 XKR3 OR5M8 DRD5P1 RP11-934B9.3 RAP2B
RP11-330H6.5 TRIM60P14 EVI2B RP11-380G5.3 PADI2 MKRN6P CD52 RP11-214J9.1 MYBPHL RP11-122G18.9 RPL36AP21 GUCY2GP MRPS18AP1 CCNQP1 AL590762.6 CCNB2P1 AC004899.3 RP11-44F14.1 OST4 CD300LF RD3L RPA1 RP11-7D5.2 RP11-597G23.1 ZNF438
RP11-651P23.2 SNRPCP19 GLYATL2 RPSAP3 BNIP3P11 SPATA3 RP11-439E19.6 RP5-882O7.4 RP4-576H24.2 TP53TG3E RP11-510M2.7 ADIG RP11-326I11.1 TMEM50A AC007325.1 BCL2A1 KRT18P33 RP11-33E15.1 RGS18 RP11-546B8.5 PRIMPOL PDCD10 GHC-210E9.2 AIF1 RUBCNL
